Potamotrygon orbignyi: curated Gene Ontology annotations
Source: UniProt-GOA
Evidence codes: EXP inferred from experiment; IDA direct assay

positive regulation of cell adhesion (biological process, GO:0045785)
- P86295 (Porflan): involved in, IDA PMID:15573368

positive regulation of leukocyte migration (biological process, GO:0002687)
- P86295: involved in, IDA PMID:15573368

extracellular region (cellular component, GO:0005576)
- P86295: located in, IDA PMID:15573368
- P85159 (Orpotrin): located in, EXP PMID:17056153
